M15.32
Homo sapiens, BloodGen3 blood transcription modules

Module aggregate: A29
Method: co-expression across 16 blood transcriptome conditions

Genes (36):
- HS.145444
- HS.534437
- HS.545615
- HS.555252
- GOLGA8A (golgin A8 family member A)
- NR2C1 (nuclear receptor subfamily 2 group C member 1)
- ANKRD20A11P (ankyrin repeat domain 20 family member A11, pseudogene)
- PTCD2 (pentatricopeptide repeat domain 2)
- ADNP (activity dependent neuroprotector homeobox)
- LOC732450
- ZNF451 (zinc finger protein 451)
- ZNF573 (zinc finger protein 573)
- HOOK1 (hook microtubule tethering protein 1)
- ANKRD44 (ankyrin repeat domain 44)
- LOC728411
- SLFN13 (schlafen family member 13)
- NFATC2IP (nuclear factor of activated T cells 2 interacting protein)
- SHISAL2A (shisa like 2A)
- ZC2HC1A (zinc finger C2HC-type containing 1A)
- GUSBP4 (GUSB pseudogene 4)
- LOC653598
- LOC652726
- KLF12 (KLF transcription factor 12)
- LOC153684
- SUGP2 (SURP and G-patch domain containing 2)
- ZNF763 (zinc finger protein 763)
- EXOC4 (exocyst complex component 4)
- FYTTD1 (forty-two-three domain containing 1)
- LOC653080
- GPHRB (golgi pH regulator B)
- CEP85L (centrosomal protein 85L)
- ZNF514 (zinc finger protein 514)
- LARP1B (La ribonucleoprotein 1B)
- TRMT2B (tRNA methyltransferase 2B)
- SMA4
- LOC92017
